Gene set: HEC-251
Species: Homo sapiens
Database: Enrichr library DepMap CRISPR GeneDependency CellLines 2023
Set type: genes whose CRISPR knockout reduces the fitness of a cancer cell line
Resource: https://depmap.org/

Genes (356):
YWHAG, ANKRD11, ESCO2, CKS2, TMEM94, H2AC7, INS, MIDN, LRRC41, SVBP, RAC3, H3C1, DNAJB12, REV3L, PARL, FAM219A, H2BC3, WAC, ABHD11, CNIH1, NXT1, ASPM, FRAT2, AGAP2, CCDC87,
C17orf58, LSM14A, ZFC3H1, MRPS7, FAAP20, CCDC142, PSPC1, NSMCE4A, ASB16, SELENOW, HJV, CTBP2, PEF1, RBM23, PAX8, SETD2, SLC25A5, FAM50A, XPR1, TRIM28, GATA3, CCDC12, RALBP1, COQ2, CNOT7,
UTP14A, ARPP19, FOXO3, SOX9, HNRNPD, C3orf38, DDA1, RBM12, ITPKA, TSPAN31, RASGRP2, GPIHBP1, NUTM2A, PSTK, CNOT9, PYURF, MARCHF9, BOLA3, WHAMM, CIRSR, EXTL1, SH3BGRL3, ADAT3, WDR54, CNIH4,
PRDX2, NDUFA13, NIPBL, PYM1, KIAA1328, SFTA2, CSH2, UQCRQ, CCDC9, DLD, SHE, PLEKHM1, TMEM97, OR4K1, SCAF11, H3-3B, GUCA2A, STXBP3, OR7G2, EIF2AK3, RGP1, SYT11, BDH2, C16orf86, PFDN4,
POU2F1, CA5A, CPEB1, PDZK1IP1, RSAD1, MFSD1, KMT2A, EPOP, CEP85, BTAF1, MYG1, MPHOSPH8, CUL2, BRD2, MED10, MRPL19, SPAG9, RAD54L, CASC3, RCC1L, NFKBIE, NFE2L3, C1QTNF4, ASH2L, PIGY,
EIF3L, DRAP1, PTMS, PIN4, KIAA1143, TNFRSF8, SPHK2, REST, MEAF6, KCNK7, PRKAB2, RASIP1, ZNF143, RBM27, RAB6A, HOXC5, H2AC8, RTN3, NDUFV2, SEC23B, PSME1, CROCC, BCAN, TMEM82, CBLL1,
ARIH2, MRPL18, FAF2, MRPL16, TNNT2, POLR2M, CYC1, IGFN1, SETD5, ARL6IP6, TRAPPC6A, TADA2A, COA5, FAM229A, JUND, LCN10, MSH2, CYS1, TCEA1, CD151, UBAP2L, NDUFA6, HCFC1R1, CXCL1, HAP1,
LACTB, MRPS26, PSMG1, GOLGA6L6, NOTO, RNF41, LRRC75B, ZNF205, HNF1B, ICE2, KEAP1, KIDINS220, HAPLN2, CDC25A, H3C3, ZC3H3, PRRC2A, E2F3, UNC119, FAM91A1, GCN1, SSBP3, C8orf33, LRRC71, SDHAF2,
HAPSTR1, UQCC3, RASA4, LENG8, FANCM, NPEPPS, SLC25A24, MAP1LC3B, BRI3, LARP6, MYL4, MRPL58, SLC25A28, TSC1, ARMC5, RASL10A, FBXW7, PNKP, YIPF5, MMP17, GOLGA6B, GOLGA6D, USP17L10, NFRKB, CTDNEP1,
TOX4, CEP68, MOG, MAPK15, MRPS9, MXRA7, STRC, TAF1D, PNRC2, TGFB1I1, TCERG1, DEFB129, OR4N2, LENG1, LAMTOR4, KRTAP5-3, CD160, ASH1L, LHX4, PDZD4, PRCC, TAF13, BRCA2, C2orf69, ZFYVE26,
PRPF39, TXNRD1, NDUFA2, NDUFS3, SHISAL2A, VPS37C, EXOC8, YEATS2, CAMLG, ATG2A, EEF1AKMT3, ROPN1L, ATXN10, CENPF, CEND1, CYBRD1, CFDP1, CACYBP, ZNF593, TLCD1, SPAG5, TWF1, DIDO1, HSF1, SCAF4,
CHD8, TUSC2, GPR62, KRTAP5-1, NISCH, POT1, BET1, CSDE1, ZMYM2, TMEM216, XRRA1, IMMT, TACC3, PDCD5, TPBGL, DBP, FKBP8, LLPH, SGPP1, RNF168, MBTD1, CFAP97D1, H4C1, THOC6, SOX17,
HNRNPA1, MYBL2, HES7, TCFL5, SNAP29, BAP1, SNRNP48, LRRC3C, TRNP1, MEX3A, BARD1, OR1E2, PCNX3, CXXC1, ADRM1, EEFSEC, C1QBP, KLHDC8A, MRPS30, GJB4, INHBE, TRNAU1AP, CD276, TMSB10, BCAP31,
RAB1A, DLST, SRRM2, GLMP, KLF16, TSEN34, KRTAP9-6, NDUFS1, NME2, FAAH, TUBB4B, DNAJA1, AGO1, ZNF185, WRAP53, KHDC4, NOL3, SCNM1, CHRNA5, ARHGAP9, GNAQ, PTGES3, RELA, FDX1, PRODH,
TM9SF4, SMIM7, GOT2, ENSA, SH3BP5L, SEPHS2
